Organism: Homo sapiens
Source: miEAA, GO Annotations indirect mature

microRNAs (89):
hsa-let-7g-3p, hsa-miR-1-3p, hsa-miR-100-5p, hsa-miR-106a-5p, hsa-miR-106b-5p, hsa-miR-125a-5p, hsa-miR-130b-3p, hsa-miR-138-1-3p, hsa-miR-141-3p, hsa-miR-142-3p, hsa-miR-146a-5p, hsa-miR-155-5p, hsa-miR-17-5p, hsa-miR-186-3p, hsa-miR-18a-3p, hsa-miR-200a-3p, hsa-miR-20a-5p, hsa-miR-20b-5p, hsa-miR-214-3p, hsa-miR-221-3p, hsa-miR-24-3p, hsa-miR-26b-5p, hsa-miR-29b-1-5p, hsa-miR-302a-3p, hsa-miR-302b-3p,
hsa-miR-302c-3p, hsa-miR-302d-3p, hsa-miR-302e, hsa-miR-30a-5p, hsa-miR-30b-5p, hsa-miR-30c-5p, hsa-miR-30d-5p, hsa-miR-30e-5p, hsa-miR-31-5p, hsa-miR-3134, hsa-miR-3145-3p, hsa-miR-323b-5p, hsa-miR-361-5p, hsa-miR-3614-3p, hsa-miR-372-3p, hsa-miR-373-3p, hsa-miR-379-3p, hsa-miR-380-3p, hsa-miR-381-3p, hsa-miR-3924, hsa-miR-410-5p, hsa-miR-411-3p, hsa-miR-4438, hsa-miR-4495, hsa-miR-4534,
hsa-miR-4640-5p, hsa-miR-4726-5p, hsa-miR-4731-5p, hsa-miR-4735-5p, hsa-miR-4775, hsa-miR-494-5p, hsa-miR-5089-5p, hsa-miR-512-3p, hsa-miR-519d-3p, hsa-miR-520a-3p, hsa-miR-520b-3p, hsa-miR-520c-3p, hsa-miR-520d-3p, hsa-miR-520e-3p, hsa-miR-520g-3p, hsa-miR-520h, hsa-miR-526b-3p, hsa-miR-548av-3p, hsa-miR-548g-3p, hsa-miR-5571-5p, hsa-miR-5589-5p, hsa-miR-570-3p, hsa-miR-590-3p, hsa-miR-619-5p, hsa-miR-6504-3p,
hsa-miR-6506-5p, hsa-miR-6508-3p, hsa-miR-6512-3p, hsa-miR-6715b-3p, hsa-miR-6720-5p, hsa-miR-6807-5p, hsa-miR-6849-3p, hsa-miR-6853-5p, hsa-miR-7-5p, hsa-miR-7151-3p, hsa-miR-769-5p, hsa-miR-8082, hsa-miR-93-5p, hsa-miR-98-5p

microRNA set: activation of phospholipase D activity (GO:0031584)
